# AXL (AXL receptor tyrosine kinase)

Organism: Homo sapiens
Source: KEA3, PhosphoNetworks.rawKSI library
Content: substrates found on protein microarrays (PhosphoNetworks)

Substrates (18):
CSRP3, EIF4B, EXOSC7, EZH1, GEMIN7, HLCS, HOXC8, MAP4K2, MTA1, MXD1, NDUFB4, NEUROD1, NSUN3, RSBN1, SFMBT1, TBC1D10B, TRIM41, VHL
